Phenotype: Abnormal vagina morphology
Species: Homo sapiens
Database: Human Phenotype Ontology gene annotations
Description: Any structural abnormality of the vagina.
Identifier: HP:0000142
Synonyms: Vaginal malformation
Parent terms: is a Abnormal morphology of female internal genitalia
Child terms with annotated genes: Vaginal atresia (20); Septate vagina (12); Vaginal fistula (32); Aplasia/Hypoplasia of the vagina (47); Vaginal stricture (1); Hydrometrocolpos (29); Imperforate hymen (5); Recurrent bacterial vaginosis (1); Vaginal dryness (1); Pelvic organ prolapse (4); Hematocolpos (1); Vaginal mucosal ulceration (1); Blind vagina (5); Vaginal neoplasm (10); Urogenital sinus anomaly (20)

Genes with this phenotype in their diseases (27):
- GRIP1 (glutamate receptor interacting protein 1): Fraser syndrome (ORPHA:2052, frequent)
- HYLS1 (HYLS1 centriolar and ciliogenesis associated): hydrolethalus syndrome 1 (OMIM:236680)
- GATA4 (GATA binding protein 4): 46,XY partial gonadal dysgenesis (ORPHA:251510, very frequent)
- PAX6 (paired box 6): WAGR syndrome (OMIM:194072, frequent)
- FREM2 (FRAS1 related extracellular matrix 2): Fraser syndrome (ORPHA:2052, frequent)
- NR5A1 (nuclear receptor subfamily 5 group A member 1): 46,XY partial gonadal dysgenesis (ORPHA:251510, very frequent)
- WNT4 (Wnt family member 4): Müllerian aplasia and hyperandrogenism (ORPHA:247768, very frequent)
- IL17F (interleukin 17F): Chronic mucocutaneous candidiasis (ORPHA:1334, frequent)
- CYP11A1 (cytochrome P450 family 11 subfamily A member 1): Inherited isolated adrenal insufficiency due to partial CYP11A1 deficiency (ORPHA:289548, occasional); 46,XY difference of sex development-adrenal insufficiency due to CYP11A1 deficiency (ORPHA:168558, occasional)
- SOX9 (SRY-box transcription factor 9): 46,XY partial gonadal dysgenesis (ORPHA:251510, very frequent)
- DHH (desert hedgehog signaling molecule): 46,XY gonadal dysgenesis-motor and sensory neuropathy syndrome (ORPHA:168563, very frequent)
- ZFPM2 (zinc finger protein, FOG family member 2): 46,XY partial gonadal dysgenesis (ORPHA:251510, very frequent)
- SALL1 (spalt like transcription factor 1): Townes-Brocks syndrome (ORPHA:857, occasional)
- DACT1 (dishevelled binding antagonist of beta catenin 1): Townes-Brocks syndrome (ORPHA:857, occasional)
- IL17RC (interleukin 17 receptor C): Chronic mucocutaneous candidiasis (ORPHA:1334, frequent)
- WT1 (WT1 transcription factor): Meacham syndrome (ORPHA:3097, very frequent); 46,XY partial gonadal dysgenesis (ORPHA:251510, very frequent); WAGR syndrome (OMIM:194072, frequent)
- VAMP7 (vesicle associated membrane protein 7): 46,XY partial gonadal dysgenesis (ORPHA:251510, very frequent)
- FRAS1 (Fraser extracellular matrix complex subunit 1): Fraser syndrome (ORPHA:2052, frequent)
- IL17RA (interleukin 17 receptor A): Chronic mucocutaneous candidiasis (ORPHA:1334, frequent)
- TRAF3IP2 (TRAF3 interacting protein 2): Chronic mucocutaneous candidiasis (ORPHA:1334, frequent)
- NR0B1 (nuclear receptor subfamily 0 group B member 1): 46,XY partial gonadal dysgenesis (ORPHA:251510, very frequent)
- SRY (sex determining region Y): 46,XY partial gonadal dysgenesis (ORPHA:251510, very frequent)
- CLEC7A (C-type lectin domain containing 7A): Chronic mucocutaneous candidiasis (ORPHA:1334, frequent)
- MAP3K1 (mitogen-activated protein kinase kinase kinase 1): 46,XY partial gonadal dysgenesis (ORPHA:251510, very frequent)
- WWOX (WW domain containing oxidoreductase): 46,XY partial gonadal dysgenesis (ORPHA:251510, very frequent)
- UBR1 (ubiquitin protein ligase E3 component n-recognin 1): Johanson-Blizzard syndrome (ORPHA:2315, frequent)
- DHX37 (DEAH-box helicase 37): 46,XY partial gonadal dysgenesis (ORPHA:251510, very frequent)

Further genes annotated to more specific terms (109):
- AMOTL1 (angiomotin like 1)
- AR (androgen receptor)
- ARHGAP31 (Rho GTPase activating protein 31)
- ARL6 (ARF like GTPase 6)
- B3GLCT (beta 3-glucosyltransferase)
- BBIP1 (BBSome interacting protein 1)
- BBS1 (Bardet-Biedl syndrome 1)
- BBS10 (Bardet-Biedl syndrome 10)
- BBS12 (Bardet-Biedl syndrome 12)
- BBS2 (Bardet-Biedl syndrome 2)
- BBS4 (Bardet-Biedl syndrome 4)
- BBS5 (Bardet-Biedl syndrome 5)
- BBS7 (Bardet-Biedl syndrome 7)
- BBS9 (Bardet-Biedl syndrome 9)
- BCOR (BCL6 corepressor)
- BUB1 (BUB1 mitotic checkpoint serine/threonine kinase)
- BUB1B (BUB1 mitotic checkpoint serine/threonine kinase B)
- BUB3 (BUB3 mitotic checkpoint protein)
- CAPN15 (calpain 15)
- CCDC28B (coiled-coil domain containing 28B)
- CCNQ (cyclin Q)
- CEP19 (centrosomal protein 19)
- CEP290 (centrosomal protein 290)
- CEP57 (centrosomal protein 57)
- CFAP418 (cilia and flagella associated protein 418)
- CHRM3 (cholinergic receptor muscarinic 3)
- COL3A1 (collagen type III alpha 1 chain)
- COL4A5 (collagen type IV alpha 5 chain)
- COL4A6 (collagen type IV alpha 6 chain)
- COL7A1 (collagen type VII alpha 1 chain)
- CYB5A (cytochrome b5 type A)
- CYP11B1 (cytochrome P450 family 11 subfamily B member 1)
- CYP17A1 (cytochrome P450 family 17 subfamily A member 1)
- DDB1 (damage specific DNA binding protein 1)
- DHCR7 (7-dehydrocholesterol reductase)
- DYNC2H1 (dynein cytoplasmic 2 heavy chain 1)
- DYNC2I1 (dynein 2 intermediate chain 1)
- DYNC2I2 (dynein 2 intermediate chain 2)
- DYNC2LI1 (dynein cytoplasmic 2 light intermediate chain 1)
- EFEMP1 (EGF-like fibulin extracellular matrix protein 1)
- FDXR (ferredoxin reductase)
- FGFR2 (fibroblast growth factor receptor 2)
- FH (fumarate hydratase)
- FREM1 (FRAS1 related extracellular matrix 1)
- GATA3 (GATA binding protein 3)
- GLI3 (GLI family zinc finger 3)
- HOXA13 (homeobox A13)
- HSD17B3 (hydroxysteroid 17-beta dehydrogenase 3)
- IFT172 (intraflagellar transport 172)
- IFT27 (intraflagellar transport 27)
- IFT74 (intraflagellar transport 74)
- IFT80 (intraflagellar transport 80)
- IKZF2 (IKAROS family zinc finger 2)
- IL10RB (interleukin 10 receptor subunit beta)
- INTU (inturned planar cell polarity protein)
- IRF6 (interferon regulatory factor 6)
- ITGA8 (integrin subunit alpha 8)
- ITPR1 (inositol 1,4,5-trisphosphate receptor type 1)
- JAK3 (Janus kinase 3)
- KIF14 (kinesin family member 14)
- KIF7 (kinesin family member 7)
- LONP1 (lon peptidase 1, mitochondrial)
- LZTFL1 (leucine zipper transcription factor like 1)
- MAMLD1 (mastermind like domain containing 1)
- MED12 (mediator complex subunit 12)
- MED16 (mediator complex subunit 16)
- MKKS (MKKS centrosomal shuttling protein)
- MKS1 (MKS transition zone complex subunit 1)
- MNX1 (motor neuron and pancreas homeobox 1)
- MTM1 (myotubularin 1)
- NAB2 (NGFI-A binding protein 2)
- NPHP1 (nephrocystin 1)
- NR2F2 (nuclear receptor subfamily 2 group F member 2)
- NSD1 (nuclear receptor binding SET domain protein 1)
- PAX3 (paired box 3)
- PI4KA (phosphatidylinositol 4-kinase alpha)
- POLR1B (RNA polymerase I subunit B)
- POLR1C (RNA polymerase I and III subunit C)
- POLR1D (RNA polymerase I and III subunit D)
- POR (cytochrome p450 oxidoreductase)
- PPP1R12A (protein phosphatase 1 regulatory subunit 12A)
- PPP2R1A (protein phosphatase 2 scaffold subunit Aalpha)
- RECQL4 (RecQ like helicase 4)
- RELA (RELA proto-oncogene, NF-kB subunit)
- RIPK4 (receptor interacting serine/threonine kinase 4)
- RNU12 (RNA, U12 small nuclear)
- RSPO2 (R-spondin 2)
- SALL4 (spalt like transcription factor 4)
- SCAPER (S-phase cyclin A associated protein in the ER)
- SCLT1 (sodium channel and clathrin linker 1)
- SDCCAG8 (SHH signaling and ciliogenesis regulator SDCCAG8)
- SLC35A2 (solute carrier family 35 member A2)
- SMAD3 (SMAD family member 3)
- SPINT2 (serine peptidase inhibitor, Kunitz type 2)
- SRD5A2 (steroid 5 alpha-reductase 2)
- STAT6 (signal transducer and activator of transcription 6)
- TBX3 (T-box transcription factor 3)
- TBX4 (T-box transcription factor 4)
- TCOF1 (treacle ribosome biogenesis factor 1)
- TCTN3 (tectonic family member 3)
- TP63 (tumor protein p63)
- TRIM32 (tripartite motif containing 32)
- TRIP13 (thyroid hormone receptor interactor 13)
- TTC8 (tetratricopeptide repeat domain 8)
- WDPCP (WD repeat containing planar cell polarity effector)
- WDR35 (WD repeat domain 35)
- WNT3 (Wnt family member 3)
- ZEB2 (zinc finger E-box binding homeobox 2)
- ZMYM2 (zinc finger MYM-type containing 2)
